Relations of Homo sapiens SPC24 in curated interaction databases, through Pathway Commons

SPC24 interacts with AAMDC (BioGRID) [PMID 24981860]; APP (BioGRID) [PMID 21832049]; ASCC2 (IntAct/BioGRID) [PMID 26496610]; ASPM (IntAct/BioGRID) [PMID 26186194, 28514442, 33961781]; BICD1 (BioGRID) [PMID 28718761]; BOLA2 (BioGRID) [PMID 24981860]; BOLA2B (BioGRID) [PMID 24981860]; BUB1 (IntAct/BioGRID) [PMID 20360068]; C6orf141 (IntAct/BioGRID) [PMID 28514442, 33961781]; CENPT (IntAct) [PMID 23334297]; CIAO1 (BioGRID) [PMID 33961781]; CREB1 (BioGRID) [PMID 35831314]; CUL3 (BioGRID) [PMID 35563538]; DCTN1 (IntAct/BioGRID) [PMID 26638075]; DCTN2 (BioGRID) [PMID 34079125]; DSN1 (IntAct/BioGRID/HPRD) [PMID 15824131, 24981860, 26186194, 26496610, 27705803, 28514442 and 1 more]; DYNC2H1 (IntAct/BioGRID) [PMID 26496610]; EFNA4 (BioGRID) [PMID 33961781]; EGLN3 (BioGRID) [PMID 26972000]; EMILIN1 (IntAct/BioGRID) [PMID 28514442, 33961781]; ENG (IntAct/BioGRID) [PMID 31540324]; EXPH5 (BioGRID) [PMID 33961781]; FAM170A (IntAct/BioGRID) [PMID 26186194, 28514442, 33961781]; FRS3 (HPRD) [PMID 14699129]; GAS2L1 (HPRD) [PMID 15824131].
SPC24 interacts with HSPA4 (BioGRID) [PMID 35271311]; KBTBD4 (BioGRID) [PMID 33417871]; KIF2B (IntAct/BioGRID) [PMID 28514442, 33961781]; KNL1 (IntAct/BioGRID) [PMID 23334297, 24981860, 26186194, 26496610, 28514442, 33961781]; LIG3 (IntAct/BioGRID) [PMID 26496610]; MAP7D1 (BioGRID) [PMID 33961781]; MED23 (IntAct/BioGRID) [PMID 25281560]; MED4 (IntAct/BioGRID) [PMID 25281560]; METTL17 (BioGRID) [PMID 24981860]; MIS12 (IntAct/BioGRID/HPRD) [PMID 15371340, 15824131, 20360068, 23334297, 24981860, 26186194 and 4 more]; MLF1 (IntAct/BioGRID) [PMID 26186194, 28514442]; MMS19 (BioGRID) [PMID 33961781]; NAA40 (BioGRID) [PMID 33916271]; NDC80 (IntAct/DIP/BioGRID/HPRD) [PMID 14699129, 15824131, 15961401, 18455984, 20360068, 22939629 and 7 more]; NIN (IntAct/BioGRID) [PMID 26638075]; NPAS1 (BioGRID) [PMID 33961781]; NSL1 (IntAct/BioGRID/HPRD) [PMID 15824131, 24981860, 26186194, 26496610, 28514442, 33961781]; NUF2 (IntAct/DIP/BioGRID) [PMID 15961401, 22939629, 24981860, 26068854, 26186194, 26496610 and 4 more]; NUP188 (IntAct/BioGRID) [PMID 26496610]; OFD1 (IntAct/BioGRID) [PMID 26638075]; OTUD6B (BioGRID) [PMID 22863883]; PCM1 (IntAct/BioGRID) [PMID 26638075]; PEX14 (BioGRID) [PMID 34079125]; PLD2 (IntAct/BioGRID) [PMID 26186194, 28514442, 33961781]; PLEKHA4 (BioGRID) [PMID 31091453].
SPC24 interacts with PLPPR2 (BioGRID) [PMID 26186194]; PMF1 (IntAct/BioGRID) [PMID 24981860, 26186194, 26496610, 28514442, 33961781]; PSEN2 (BioGRID) [PMID 21163940]; PURG (BioGRID) [PMID 24981860]; RET (BioGRID) [PMID 26638075]; S100A2 (BioGRID) [PMID 33961781]; S100A4 (BioGRID) [PMID 33961781]; S100A6 (BioGRID) [PMID 33961781]; S100P (BioGRID) [PMID 33961781]; SGF29 (IntAct/BioGRID) [PMID 26186194, 28514442, 33961781]; SKA1 (BioGRID) [PMID 22371557]; SKA2 (BioGRID) [PMID 22371557]; SKA3 (BioGRID) [PMID 22371557]; SLC27A2 (IntAct/BioGRID) [PMID 26496610]; SMG8 (BioGRID) [PMID 33961781]; SPC25 (IntAct/DIP/BioGRID/HPRD) [PMID 14699129, 14738735, 15961401, 18455984, 22371557, 22939629 and 9 more]; SPICE1 (IntAct/BioGRID) [PMID 26638075]; SUOX (IntAct/BioGRID) [PMID 32296183]; TALDO1 (IntAct/BioGRID) [PMID 26186194, 28514442]; TPST2 (BioGRID) [PMID 33961781]; TRIM56 (IntAct/BioGRID) [PMID 26496610]; TTK (IntAct/DIP) [PMID 26068854]; UBR2 (BioGRID) [PMID 33961781]; VCL (BioGRID) [PMID 34079125]; VCP (BioGRID) [PMID 23383273].
SPC24 interacts with WHRN (IntAct/BioGRID) [PMID 32296183]; XRN2 (BioGRID) [PMID 35831314]; ZFYVE1 (BioGRID) [PMID 33499712]; ZWINT (IntAct/BioGRID/HPRD) [PMID 15824131, 20360068, 24981860, 26186194, 26496610, 28514442 and 1 more].
SPC24 is in a complex with KNL1 (CORUM) [PMID 15824131]; MIS12 (CORUM) [PMID 15824131]; NDC80 (IntAct/CORUM) [PMID 12925767, 14681455, 14699129, 15509863, 15661517, 15824131 and 1 more]; NUF2 (IntAct/CORUM) [PMID 12925767, 14681455, 14699129, 15509863, 15661517, 23418356]; SPC25 (IntAct/CORUM) [PMID 12925767, 14681455, 14699129, 15509863, 15661517, 23418356]; ZWINT (CORUM) [PMID 15824131].